very-low-density lipoprotein particle
Homo sapiens, Gene Ontology annotations

A triglyceride-rich lipoprotein particle that is typically composed of APOB100, APOE and APOCs and has a density of about 1.006 g/ml and a diameter of between 20-80 nm. It is found in blood and transports endogenous products (newly synthesized cholesterol and triglycerides) from the liver.

Identifier: GO:0034361
Synonyms: very-low-density lipoprotein complex; VLDL complex; VLDL particle
Parent terms: is a triglyceride-rich plasma lipoprotein particle
Aspect: cellular component
Evidence codes: IBA biological aspect of ancestor; IDA direct assay; IEA electronic annotation; IMP mutant phenotype; IPI physical interaction; TAS traceable author statement

Genes annotated directly (16):
- APOC2 (apolipoprotein C2): part of, IDA PMID:8245722; IBA
- APOE (apolipoprotein E): part of, IDA PMID:17154273; IDA PMID:22138302; IDA PMID:2280190; IDA PMID:7683668; 4 more
- PCYOX1 (prenylcysteine oxidase 1): part of, IDA PMID:17154273
- APOA5 (apolipoprotein A5): part of, IDA PMID:15528295; IBA
- APOC3 (apolipoprotein C3): part of, IDA PMID:16935699; IDA PMID:17154273; IDA PMID:3973011; IBA
- APOL1 (apolipoprotein L1): part of, IDA PMID:17154273
- APOB (apolipoprotein B): part of, IDA PMID:15308631; TAS PMID:27477018; IDA PMID:4363408; IBA
- APOC4 (apolipoprotein C4): part of, IDA PMID:12700345; IDA PMID:17154273; IMP PMID:8827523; IBA; 1 more
- APOA1 (apolipoprotein A1): part of, IDA PMID:17154273; IBA
- APOM (apolipoprotein M): part of, IDA PMID:17154273; IBA
- SELENOS (selenoprotein S): part of, IDA PMID:17374524
- APOA2 (apolipoprotein A2): part of, IDA PMID:8245722
- APOH (apolipoprotein H): part of, IDA PMID:222615
- APOA4 (apolipoprotein A4): part of, IDA PMID:17154273; IDA PMID:3095477; IBA
- APOC1 (apolipoprotein C1): part of, IDA PMID:15576844; IBA
- APP (amyloid beta precursor protein): part of, IPI with APOE PMID:9211985
